# Sotos syndrome

Organism: Homo sapiens
Source: Orphanet rare diseases and associated genes

A rare genetic overgrowth syndrome characterized by a typical facial appearance, overgrowth with macrocephaly and variable intellectual impairment.

Associated genes (2):
- NSD1 (nuclear receptor binding SET domain protein 1): disease-causing germline mutation(s) (loss of function), PMID:20301652
- APC2 (APC regulator of Wnt signaling pathway 2): disease-causing germline mutation(s) (loss of function), PMID:25753423 PMID:31585108

Identifier: ORPHA:821
Parent terms: is a Overgrowth or tall stature syndrome with skeletal involvement; is a Overgrowth syndrome; is a Partial deletion of the long arm of chromosome 5 syndrome; is a Multiple congenital anomalies/dysmorphic syndrome-intellectual disability; is a Genetic multiple congenital anomalies/dysmorphic syndrome-intellectual disability; is a Syndromic genetic cataract; is a Polymalformative genetic syndrome with increased risk of developing cancer; is a Syndromic cataract
